microRNA set: outflow tract morphogenesis (GO:0003151)
Species: Mus musculus
Database: miEAA, GO Annotations mature

microRNAs (2):
mmu-miR-17-5p mmu-miR-20a-5p
